Organism: Canis lupus familiaris
Source: Gene Ontology annotations
Aspect: biological process
Evidence codes: IEA electronic annotation

Genes annotated directly (1):
- U2AF1L4 (U2 small nuclear RNA auxiliary factor 1 like 4): involved in, IEA

Further genes annotated to more specific terms (75):
- LHCGR (luteinizing hormone/choriogonadotropin receptor)
- LSM14B (LSM family member 14B)
- KIT (KIT proto-oncogene, receptor tyrosine kinase)
- GATA1 (GATA binding protein 1)
- RAB13 (RAB13, member RAS oncogene family)
- LOC607729 (A disintegrin and metallopeptidase domain 3-like)
- LOC119869018 (disintegrin and metalloproteinase domain-containing protein 29-like)
- STRA6 (signaling receptor and transporter of retinol STRA6)
- GATA4 (GATA binding protein 4)
- AMH (anti-Mullerian hormone)
- SOX9 (SRY-box transcription factor 9)
- A0A8I3NGL4
- NKX3-1 (NK3 homeobox 1)
- LOC119876498 (disintegrin and metalloproteinase domain-containing protein 21-like)
- UTF1 (undifferentiated embryonic cell transcription factor 1)
- ACE (angiotensin I converting enzyme)
- FSHB (follicle stimulating hormone subunit beta)
- RARA (retinoic acid receptor alpha)
- REN (renin)
- A0A8I3S664
- LOC119872887 (disintegrin and metalloproteinase domain-containing protein 20-like)
- NIPBL (NIPBL cohesin loading factor)
- NUP107 (nucleoporin 107)
- TFAP2C (transcription factor AP-2 gamma)
- QSOX2 (quiescin sulfhydryl oxidase 2)
- SRD5A2 (steroid 5 alpha-reductase 2)
- WT1 (WT1 transcription factor)
- WNT2B (Wnt family member 2B)
- CHD7 (chromodomain helicase DNA binding protein 7)
- LOC486076 (disintegrin and metalloproteinase domain-containing protein 20)
- ADAM20 (ADAM metallopeptidase domain 20)
- ADAM1A (ADAM metallopeptidase domain 1A)
- ADAM18 (ADAM metallopeptidase domain 18)
- LOC482849
- WNT5A (Wnt family member 5A)
- CRIP1 (cysteine rich protein 1)
- TIFAB (TIFA inhibitor)
- SLIT3 (slit guidance ligand 3)
- FSHR (follicle stimulating hormone receptor)
- AR (androgen receptor)
- LOC475575 (A disintegrin and metallopeptidase domain 3-like)
- FGF9 (fibroblast growth factor 9)
- CYP19A1 (cytochrome P450 family 19 subfamily A member 1)
- LHB (luteinizing hormone subunit beta)
- NPR2 (natriuretic peptide receptor 2)
- SALL1 (spalt like transcription factor 1)
- LHX1 (LIM homeobox 1)
- A0A8I3S364
- ZNF830 (zinc finger protein 830)
- INHBA (inhibin subunit beta A)
- A0A8I3QCN3
- GJA1 (gap junction protein alpha 1)
- GATA6 (GATA binding protein 6)
- COL9A3 (collagen type IX alpha 3 chain)
- PSAP (prosaposin)
- SIX4 (SIX homeobox 4)
- LOC119877581 (disintegrin and metalloproteinase domain-containing protein 1a-like)
- GATA3 (GATA binding protein 3)
- ADAM2 (ADAM metallopeptidase domain 2)
- BIK (BCL2 interacting killer)
- ADAM21 (ADAM metallopeptidase domain 21)
- NEUROG1 (neurogenin 1)
- A0A8I3N5M8
- KITLG (KIT ligand)
- ADAM29 (ADAM metallopeptidase domain 29)
- ZFP42 (ZFP42 zinc finger protein)
- DNAAF11 (dynein axonemal assembly factor 11)
- TGFB2 (transforming growth factor beta 2)
- CEBPB (CCAAT enhancer binding protein beta)
- SRD5A1 (steroid 5 alpha-reductase 1)
- NPPC (natriuretic peptide C)
- CCDC182 (coiled-coil domain containing 182)
- EIF2B2 (eukaryotic translation initiation factor 2B subunit beta)
- ING2 (inhibitor of growth family member 2)
- EIF2B5 (eukaryotic translation initiation factor 2B subunit epsilon)

GO term: reproductive structure development
The reproductive developmental process whose specific outcome is the progression of somatic structures that will be used in the process of creating new individuals from one or more parents, from their formation to the mature structures.
Identifier: GO:0048608
Parent terms: is a developmental process involved in reproduction; is a anatomical structure development; part of reproductive system development
Child terms with annotated genes: gonad development (67); prostate gland development (4); genitalia development (8); uterus development (5); oviduct development (1); cervix development (1); seminiferous tubule development (1)
